# peroxisome biogenesis disorder 5B

Organism: Danio rerio
Source: Alliance of Genome Resources disease annotations
Evidence codes: IEA electronic annotation

A peroxisomal biogenesis disorder that is characterized by the overlapping phenotypes of neonatal adrenoleukodystrophy and infantile Refsum disease and that has material basis in homozygous or compound heterozygous mutation in the PEX2 gene on chromosome 8q21.

Associated genes (1):
- pex2 (peroxisomal biogenesis factor 2): implicated via orthology, IEA based on PEX2 (Hsa)

Identifier: DOID:0081434
Synonyms: PBD5B
Parent terms: is a autosomal recessive disease; is a peroxisomal biogenesis disorder
